primary ciliary dyskinesia
Homo sapiens, GenCC gene-disease validity submissions

Identifier: MONDO:0016575

Genes (63):
- AK7 (adenylate kinase 7): limited (autosomal recessive, Ambry Genetics)
- AKNA (AT-hook transcription factor): limited (autosomal recessive, PanelApp Australia) PMID:21606955
- BRWD1 (bromodomain and WD repeat domain containing 1): supportive (autosomal dominant, Orphanet) PMID:33389130
- CCDC39 (coiled-coil domain 39 molecular ruler complex subunit): supportive (autosomal dominant, Orphanet) PMID:20301301
- CCDC40 (coiled-coil domain 40 molecular ruler complex subunit): supportive (autosomal dominant, Orphanet) PMID:20301301
- CCNO (cyclin O): supportive (autosomal dominant, Orphanet) PMID:24747639 PMID:24824133
- CFAP20DC (CFAP20 domain containing): strong (autosomal recessive, LiferaOmics) PMID:29727693 PMID:31558434
- CFAP221 (cilia and flagella associated protein 221): limited (autosomal recessive, Ambry Genetics); definitive (autosomal recessive, ClinGen) PMID:18039845 PMID:20421426; supportive (autosomal dominant, Orphanet) PMID:31636325
- CFAP298 (cilia and flagella associated protein 298): supportive (autosomal dominant, Orphanet) PMID:24094744
- CFAP300 (cilia and flagella associated protein 300): supportive (autosomal dominant, Orphanet) PMID:29727692 PMID:29727693
- CFAP43 (cilia and flagella associated protein 43): limited (autosomal recessive, ClinGen) PMID:25970244 PMID:29514928
- CFAP46 (cilia and flagella associated protein 46): limited (autosomal recessive, ClinGen) PMID:20421426 PMID:22573824
- CFAP57 (cilia and flagella associated protein 57): limited (autosomal recessive, ClinGen) PMID:23715323 PMID:32764743
- CFAP74 (cilia and flagella associated protein 74): supportive (autosomal dominant, Orphanet) PMID:36047773
- CLXN (calaxin): supportive (autosomal dominant, Orphanet) PMID:36727596
- DAW1 (dynein assembly factor with WD repeats 1): limited (autosomal recessive, ClinGen) PMID:18852297 PMID:20568242; supportive (autosomal dominant, Orphanet) PMID:36074124
- DNAAF1 (dynein axonemal assembly factor 1): supportive (autosomal dominant, Orphanet) PMID:20301301
- DNAAF11 (dynein axonemal assembly factor 11): supportive (autosomal dominant, Orphanet) PMID:20301301 PMID:23122589
- DNAAF19 (dynein axonemal assembly factor 19): supportive (autosomal dominant, Orphanet) PMID:20301301 PMID:22581229
- DNAAF2 (dynein axonemal assembly factor 2): supportive (autosomal dominant, Orphanet) PMID:20301301
- DNAAF3 (dynein axonemal assembly factor 3): supportive (autosomal dominant, Orphanet) PMID:20301301 PMID:22387996
- DNAAF4 (dynein axonemal assembly factor 4): supportive (autosomal dominant, Orphanet) PMID:23872636
- DNAAF5 (dynein axonemal assembly factor 5): supportive (autosomal dominant, Orphanet) PMID:20301301 PMID:23040496
- DNAAF6 (dynein axonemal assembly factor 6): supportive (autosomal dominant, Orphanet) PMID:28041644
- DNAH1 (dynein axonemal heavy chain 1): limited (autosomal recessive, ClinGen) PMID:11371505 PMID:24360805; supportive (autosomal dominant, Orphanet) PMID:25927852
- DNAH10 (dynein axonemal heavy chain 10): limited (autosomal recessive, ClinGen) PMID:11175280 PMID:23682429
- DNAH11 (dynein axonemal heavy chain 11): supportive (autosomal dominant, Orphanet) PMID:20301301
- DNAH5 (dynein axonemal heavy chain 5): supportive (autosomal dominant, Orphanet) PMID:20301301
- DNAH6 (dynein axonemal heavy chain 6): limited (autosomal recessive, PanelApp Australia) PMID:26918822
- DNAH7 (dynein axonemal heavy chain 7): limited (autosomal recessive, ClinGen) PMID:11877439 PMID:23715323; strong (autosomal recessive, PanelApp Australia) PMID:34476482 PMID:35543642; supportive (autosomal dominant, Orphanet) PMID:34476482
- DNAH8 (dynein axonemal heavy chain 8): limited (autosomal recessive, PanelApp Australia) PMID:24307375
- DNAH9 (dynein axonemal heavy chain 9): supportive (autosomal dominant, Orphanet) PMID:30471717 PMID:30471718
- DNAI1 (dynein axonemal intermediate chain 1): supportive (autosomal dominant, Orphanet) PMID:20301301
- DNAI2 (dynein axonemal intermediate chain 2): supportive (autosomal dominant, Orphanet) PMID:20301301
- DNAJB13 (DnaJ heat shock protein family (Hsp40) member B13): supportive (autosomal dominant, Orphanet) PMID:27486783
- DNAL1 (dynein axonemal light chain 1): supportive (autosomal dominant, Orphanet) PMID:20301301
- DRC1 (dynein regulatory complex subunit 1): supportive (autosomal dominant, Orphanet) PMID:23354437
- DRC2 (dynein regulatory complex subunit 2): supportive (autosomal dominant, Orphanet) PMID:24094744
- DRC4 (dynein regulatory complex subunit 4): supportive (autosomal dominant, Orphanet) PMID:26387594
- FOXJ1 (forkhead box J1): supportive (autosomal dominant, Orphanet) PMID:31630787
- GAS2L2 (growth arrest specific 2 like 2): supportive (autosomal dominant, Orphanet) PMID:30649222
- GOLGA3 (golgin A3): limited (autosomal recessive, PanelApp Australia) PMID:23495255 PMID:32367404
- HYDIN (HYDIN axonemal central pair apparatus protein): supportive (autosomal dominant, Orphanet) PMID:20301301 PMID:23022101
- LRRC56 (leucine rich repeat containing 56): supportive (autosomal dominant, Orphanet) PMID:30388400
- MCIDAS (multiciliate differentiation and DNA synthesis associated cell cycle protein): supportive (autosomal dominant, Orphanet) PMID:25048963
- NEK10 (NIMA related kinase 10): supportive (autosomal dominant, Orphanet) PMID:31959991
- NME5 (NME/NM23 family member 5): supportive (autosomal dominant, Orphanet) PMID:32185794 PMID:32950024
- NME8 (NME/NM23 family member 8): supportive (autosomal dominant, Orphanet) PMID:20301301
- ODAD1 (outer dynein arm docking complex subunit 1): supportive (autosomal dominant, Orphanet) PMID:23261302 PMID:23261303
- ODAD2 (outer dynein arm docking complex subunit 2): supportive (autosomal dominant, Orphanet) PMID:23849778
- ODAD3 (outer dynein arm docking complex subunit 3): supportive (autosomal dominant, Orphanet) PMID:25192045
- ODAD4 (outer dynein arm docking complex subunit 4): supportive (autosomal dominant, Orphanet) PMID:27486780
- OFD1 (OFD1 centriole and centriolar satellite protein): supportive (autosomal dominant, Orphanet)
- RPGR (retinitis pigmentosa GTPase regulator): supportive (autosomal dominant, Orphanet)
- RSPH1 (radial spoke head component 1): supportive (autosomal dominant, Orphanet) PMID:23993197
- RSPH3 (radial spoke head 3): supportive (autosomal dominant, Orphanet) PMID:26073779
- RSPH4A (radial spoke head component 4A): supportive (autosomal dominant, Orphanet) PMID:20301301
- RSPH9 (radial spoke head component 9): supportive (autosomal dominant, Orphanet) PMID:20301301
- SPAG1 (sperm associated antigen 1): supportive (autosomal dominant, Orphanet) PMID:24055112
- SPEF2 (sperm flagellar and cilia associated 2): definitive (autosomal recessive, ClinGen) PMID:21715716 PMID:31048344; supportive (autosomal dominant, Orphanet) PMID:31545650
- STK36 (serine/threonine kinase 36): supportive (autosomal dominant, Orphanet) PMID:28543983
- TTC12 (tetratricopeptide repeat domain 12): supportive (autosomal dominant, Orphanet) PMID:31820119
- ZMYND10 (zinc finger MYND-type containing 10): supportive (autosomal dominant, Orphanet) PMID:23891469 PMID:23891471

Shown not to apply (8):
- MNS1 (meiosis specific nuclear structural 1): disputed evidence (autosomal recessive, ClinGen) PMID:22396656 PMID:30148830
- TEKT1 (tektin 1): disputed evidence (autosomal recessive, ClinGen) PMID:23715323 PMID:29121203
- NME8 : disputed evidence (autosomal recessive, ClinGen) PMID:17360648 PMID:23715323
- AK7 : disputed evidence (autosomal recessive, ClinGen) PMID:18776131 PMID:20537283
- DNAH14 (dynein axonemal heavy chain 14): disputed evidence (autosomal recessive, ClinGen) PMID:33577779 PMID:39004944
- DNAH8 : disputed evidence (autosomal recessive, ClinGen) PMID:24307375
- BRWD1 : disputed evidence (autosomal recessive, ClinGen) PMID:25547156 PMID:25613900
- DNAH6 : disputed evidence (autosomal recessive, ClinGen) PMID:23715323 PMID:26918822
